# Differentiated cells, Brain

Organism: Mus musculus
Source: singleCellBase
Tissue: Brain

Markers, PMID 32579914 (5):
- Tubb3 (tubulin, beta 3 class III)
- Cntn2 (contactin 2)
- Gap43 (growth associated protein 43)
- Pax6 (paired box 6)
- Neurod1 (neurogenic differentiation 1)

Markers, PMID 31043743 (1):
- Rora (RAR-related orphan receptor alpha)

Markers, PMID 31043743 (1):
Rora

Subtypes: Differentiating purkinje cells
Papers: NeuroD1 Dictates Tumor Cell Differentiation in Medulloblastoma | Childhood cerebellar tumours mirror conserved fetal transcriptional programs
